# rRNA processing

Organism: Bos taurus
Source: Gene Ontology annotations
Aspect: biological process
Evidence codes: IBA biological aspect of ancestor; IEA electronic annotation; ISS sequence or structural similarity

Any process involved in the conversion of a primary ribosomal RNA (rRNA) transcript into one or more mature rRNA molecules.

Genes annotated directly (10):
- BUD23 (BUD23 rRNA methyltransferase and ribosome maturation factor): involved in, IBA; IEA
- DDX27 (DEAD-box helicase 27): involved in, IEA; ISS
- DDX47 (DEAD-box helicase 47): involved in, ISS; IBA; IEA
- RPL27 (ribosomal protein L27): involved in, ISS; IEA
- RPS27 (ribosomal protein S27): involved in, ISS; IBA
- RRP36 (ribosomal RNA processing 36): involved in, IEA; ISS
- RRP7 (ribosomal RNA processing 7 homolog): involved in, IBA; IEA
- SBDS (SBDS ribosome maturation factor): involved in, ISS; IEA
- WDR55 (WD repeat domain 55): involved in, ISS; IEA
- WDR74 (WD repeat domain 74): involved in, ISS; IBA

Genes annotated directly: involved in, IEA (51):
METTL5 RPS25 EXOSC3 MRM1 LYAR RPS15 YBEY DIS3 ERI1 RPS28 LOC505600 LOC785868 MYG1 LAS1L PPAN PWP1 GEMIN4 RMRP BRIX1 RPF2 DCAF13 UTP11 RRP1B RPF1 UTP18
MTERF4 HEATR1 NOP2 TFB1M BOP1 DIMT1 RBFA RRP1 RRP8 UTP25 ESF1 PDCD11 MPHOSPH10 PIN4 DROSHA MRM2 RRP9 UTP20 MTREX REXO4 FBL FTSJ3 FBLL1 TSR3 RRP15
TBL3

Genes annotated directly: involved in, IEA; IBA (4):
- UTP15 (UTP15 small subunit processome component)
- IMP4 (IMP U3 small nucleolar ribonucleoprotein 4)
- WDR36 (WD repeat domain 36)
- UTP14A (UTP14A small subunit processome component)

Genes annotated directly: involved in, IBA (20):
NSUN4 NOP53 RPS7 EBNA1BP2 PIH1D2 A0A3Q1LS99 PABPC1L A0A3Q1LX62 WDR18 A0A3Q1MP79 DDX49 PIH1D1 HNRNPM DDX1 POP4 BYSL MRTO4 RPS27L E1B7A8 IMP3

Complexes and other annotated entities (1):
- long non-coding RNA NONBTAT024505.2: involved in, IEA

Further genes annotated to more specific terms (91):
- A0A3Q1LKR0
- A0A3Q1LP69
- A0A3Q1LZ14
- A0A3Q1MB96
- ABT1 (activator of basal transcription 1)
- BMS1 (BMS1 ribosome biogenesis factor)
- C1D (C1D nuclear receptor corepressor)
- DDX18 (DEAD-box helicase 18)
- DDX52 (DExD-box helicase 52)
- DDX54 (DEAD-box helicase 54)
- DDX55 (DEAD-box helicase 55)
- DHX37 (DEAH-box helicase 37)
- DKC1 (dyskerin pseudouridine synthase 1)
- E1BAT6
- E1BFM3
- E1BFX3
- E1BGR6
- E1BHA5
- EIF6 (eukaryotic translation initiation factor 6)
- EMG1 (EMG1 N1-specific pseudouridine methyltransferase)
- ERI2 (ERI1 exoribonuclease family member 2)
- ERI3 (ERI1 exoribonuclease family member 3)
- EXOSC10 (exosome component 10)
- EXOSC2 (exosome component 2)
- EXOSC4 (exosome component 4)
- EXOSC8 (exosome component 8)
- EXOSC9 (exosome component 9)
- F1MUM6
- F1N7A3
- FCF1 (FCF1 rRNA-processing protein)
- FDXACB1 (ferredoxin-fold anticodon binding domain containing 1)
- KRI1 (KRI1 homolog)
- LOC107132243 (U6 snRNA-associated Sm-like protein LSm6)
- MAK16 (MAK16 homolog)
- METTL15 (methyltransferase like 15)
- METTL25B (methyltransferase like 25B)
- MPHOSPH6 (M-phase phosphoprotein 6)
- NAT10 (N-acetyltransferase 10)
- NGDN (neuroguidin)
- NHP2 (NHP2 ribonucleoprotein)
- NOB1 (NIN1 (RPN12) binding protein 1 homolog)
- NOC4L (nucleolar complex associated 4 homolog)
- NOL10 (nucleolar protein 10)
- NOL11 (nucleolar protein 11)
- NOL9 (nucleolar protein 9)
- NSA2 (NSA2 ribosome biogenesis factor)
- NSUN5 (NOP2/Sun RNA methyltransferase 5)
- PAK1IP1 (PAK1 interacting protein 1)
- PES1 (pescadillo ribosomal biogenesis factor 1)
- POP1 (POP1 homolog, ribonuclease P/MRP subunit)
- PWP2 (PWP2 small subunit processome component)
- RBM34 (RNA binding motif protein 34)
- RCL1 (RNA terminal phosphate cyclase like 1)
- REXO1 (RNA exonuclease 1 homolog)
- REXO5 (RNA exonuclease 5)
- RIOK1 (RIO kinase 1)
- RIOK2 (RIO kinase 2)
- RIOK3 (RIO kinase 3)
- RPL35 (ribosomal protein L35)
- RPL37 (ribosomal protein L37)
- RPL7 (ribosomal protein L7)
- RPL7A (ribosomal protein L7a)
- RPP40 (ribonuclease P/MRP subunit p40)
- RPS13 (ribosomal protein S13)
- RPS16 (ribosomal protein S16)
- RPS19 (ribosomal protein S19)
- RPS21 (ribosomal protein S21)
- RPUSD1 (RNA pseudouridine synthase domain containing 1)
- RPUSD3 (RNA pseudouridine synthase D3)
- RPUSD4 (RNA pseudouridine synthase D4)
- RRS1 (ribosome biogenesis regulator 1 homolog)
- SART1 (spliceosome associated factor 1, recruiter of U4/U6.U5 tri-snRNP)
- SDE2 (SDE2 telomere maintenance homolog)
- SLX9 (SLX9 ribosome biogenesis factor)
- SNU13 (small nuclear ribonucleoprotein 13)
- SPOUT1 (SPOUT domain containing methyltransferase 1)
- SRFBP1 (serum response factor binding protein 1)
- TFB2M (transcription factor B2, mitochondrial)
- TRMT112 (tRNA methyltransferase activator subunit 11-2)
- TSR1 (TSR1 ribosome maturation factor)
- TSR2 (TSR2 ribosome maturation factor)
- URB1 (URB1 ribosome biogenesis homolog)
- UTP23 (UTP23 small subunit processome component)
- UTP3 (UTP3 small subunit processome component)
- UTP4 (UTP4 small subunit processome component)
- UTP6 (UTP6 small subunit processome component)
- WDR12 (WD repeat domain 12)
- WDR3 (WD repeat domain 3)
- WDR43 (WD repeat domain 43)
- ZCCHC4 (zinc finger CCHC-type containing 4)
- ZNHIT3 (zinc finger HIT-type containing 3)

Identifier: GO:0006364
Parent terms: is a RNA processing; is a rRNA metabolic process; part of ribosome biogenesis
Child terms with annotated genes: rRNA modification (24); maturation of 5.8S rRNA (34); maturation of LSU-rRNA (30); endonucleolytic cleavage of tricistronic rRNA transcript (SSU-rRNA, 5.8S rRNA, LSU-rRNA) (22); maturation of 5S rRNA (1); rRNA 5'-end processing (4); maturation of SSU-rRNA (50); rRNA 3'-end processing (12)
